Organism: Rattus norvegicus
Source: miEAA, GO Annotations indirect mature

microRNAs (5):
rno-miR-1-3p, rno-miR-19b-3p, rno-miR-221-3p, rno-miR-101a-3p, rno-miR-222-3p

microRNA set: positive regulation of protein catabolic process (GO:0045732)
